# pick's disease

Organism: Homo sapiens
Source: Harmonizome dataset DISEASES Text-mining Gene-Disease Association Evidence Scores
Set type: disease
Association: gene-disease associations from automated text-mining of biomedical literature
Measurement: association by text-mining

OMIM mapping confirmed by DO. [SN]. (Human Disease Ontology, DOID_11870)

Genes (101):
MAPT, RD3, GRN, FUS, TAGLN3, TSPO, TARDBP, YWHAQ, CRYAB, PHF1, UBQLN2, CHAT, CSNK1D, PCSK1N, MT4, APOE, SCG2, CHMP2B, DGKZ, ACHE, SRP72, MAP4, MAP2, MAPK13, UBA52,
CBS, PSEN1, CHRFAM7A, TPPP, PLAAT4, FKBP4, PRND, PARK7, GSK3A, KIF1A, FIG4, PTS, NEFH, ADAMTS2, COPS2, CDSN, SQSTM1, MYO6, LMAN1, OPTN, CSNK2A1, CHGA, MAOB, GSTO1, PRDX3,
CD44, SYP, SST, VCP, MT3, ADAMTS1, SNCAIP, CHGB, CD46, NRCAM, TYROBP, PVALB, KLK8, APP, CALB1, MAOA, SNCB, SERPINA2, SLC7A11, CD55, BCHE, PRDX6, HNMT, CDK5, GFAP,
NEFM, CD59, ELANE, ITM2B, UBC, HSPB1, ADAMTS5, RPS27A, WARS1, GSK3B, PRNP, NUCLEOLIN, MMP25, EXT2, CHKA, BCS1L, ADCY2, UBB, PRDX1, C5AR1, IBSP, HAVCR1, IGKV1-17, NGF, CSTB,
MDH2
